Relations of Homo sapiens PSEN2 in curated interaction databases, through Pathway Commons

PSEN2 interacts with AAMP (BioGRID) [PMID 21163940]; ACTG1 (BioGRID) [PMID 21163940]; AK2 (IntAct) [PMID 32814053]; ALG5 (BioGRID) [PMID 33961781]; AP1G1 (BioGRID) [PMID 27293189]; APBA1 (BioGRID) [PMID 12196555]; APBA2 (BioGRID) [PMID 12196555]; APBA3 (BioGRID) [PMID 12196555]; APH1A (BioGRID/HPRD) [PMID 12297508, 12471034, 15474363]; APH1B (BioGRID/HPRD) [PMID 12297508, 15474363]; APP (BIND/IntAct/BioGRID/HPRD) [PMID 9223340, 10078972, 21163940, 32814053]; ARL16 (IntAct) [PMID 32814053]; ART3 (BioGRID) [PMID 26186194]; ATF2 (BIND) [PMID 15546613]; AURKA (BioGRID) [PMID 27293189]; BAK1 (IntAct) [PMID 32814053]; BCL2 (BioGRID) [PMID 15905180]; BCL2L1 (IntAct/BioGRID/HPRD) [PMID 10446169]; CAPN1 (BioGRID/HPRD) [PMID 9852298, 10677567]; CASP1 (IntAct/HPRD) [PMID 9990034, 32814053]; CASP3 (HPRD) [PMID 9990034]; CASP6 (HPRD) [PMID 9990034]; CASP7 (HPRD) [PMID 9990034]; CASP8 (HPRD) [PMID 9990034]; CEP55 (BioGRID) [PMID 21163940].
PSEN2 interacts with CFLAR (HPRD) [PMID 9990034]; CHKA (BioGRID) [PMID 21163940]; CIB1 (BIND/IntAct/BioGRID/HPRD) [PMID 10366599, 15475008]; CLEC16A (BioGRID) [PMID 36538041]; CLK1 (IntAct/BioGRID) [PMID 26496610]; COX4I1 (IntAct) [PMID 32814053]; CSNK1A1 (BioGRID/HPRD) [PMID 8972483, 27293189]; CSNK1D (HPRD) [PMID 9990034]; CSNK2A1 (BioGRID/HPRD) [PMID 8972483, 27293189]; CTNNB1 (BIND/HPRD) [PMID 10037471]; CTNND2 (HPRD) [PMID 10037471]; DLK1 (BioGRID) [PMID 26186194]; DNAJB1 (IntAct/BioGRID) [PMID 21163940]; DOCK3 (HPRD) [PMID 10854253]; DYNC1H1 (IntAct/BioGRID) [PMID 21163940]; E2F1 (BIND) [PMID 11799066, 11799067, 15706352, 15731768]; E2F2 (BIND) [PMID 15706352]; E2F3 (BIND) [PMID 15706352]; E2F4 (BIND) [PMID 11799066, 11799067, 15525513, 15706352, 15782160, 15861133]; ECD (BioGRID) [PMID 21163940]; ECSIT (IntAct/BioGRID) [PMID 21163940]; EGR2 (BIND) [PMID 11909874]; EGR3 (BIND) [PMID 11909874]; EID1 (IntAct/BioGRID) [PMID 21163940]; ELAVL1 (BioGRID) [PMID 21163940].
PSEN2 interacts with ELL2 (IntAct) [PMID 32814053]; ERGIC3 (BioGRID) [PMID 26186194]; EVI5L (BioGRID) [PMID 21163940]; EXOC6 (IntAct/BioGRID) [PMID 21163940]; FAF2 (BioGRID) [PMID 26186194]; FBXL12 (IntAct/BioGRID) [PMID 21163940]; FHL2 (IntAct/BioGRID/HPRD) [PMID 11001931]; FKBP8 (BioGRID) [PMID 15905180]; FLNA (IntAct/HPRD) [PMID 9437013]; FLNB (IntAct/BioGRID/HPRD) [PMID 9437013]; FOXD4L6 (IntAct) [PMID 32814053]; FOXM1 (BIND) [PMID 15654331]; FTL (IntAct) [PMID 32814053]; GCDH (BioGRID) [PMID 21163940]; GFAP (BioGRID) [PMID 12058025]; H3C1 (IntAct) [PMID 32814053]; H3C10 (IntAct) [PMID 32814053]; H3C11 (IntAct) [PMID 32814053]; H3C12 (IntAct) [PMID 32814053]; H3C2 (IntAct) [PMID 32814053]; H3C3 (IntAct) [PMID 32814053]; H3C4 (IntAct) [PMID 32814053]; H3C6 (IntAct) [PMID 32814053]; H3C7 (IntAct) [PMID 32814053]; H3C8 (IntAct) [PMID 32814053].
PSEN2 interacts with HLA-DMB (IntAct/BioGRID) [PMID 29997244]; HNRNPLL (IntAct) [PMID 32814053]; HPS1 (BioGRID) [PMID 21163940]; ICAM5 (BioGRID/HPRD) [PMID 11719200]; IFIT3 (BioGRID) [PMID 21163940]; IFIT5 (BioGRID) [PMID 21163940]; IRF3 (BioGRID) [PMID 33961781]; JARID2 (BIND) [PMID 15542826]; JUN (BIND) [PMID 15546613]; KCNIP3 (BioGRID/HPRD) [PMID 9771752, 11278424]; KCNIP4 (BioGRID/HPRD) [PMID 11847232]; KDM5A (BIND) [PMID 15949438]; KIF22 (IntAct/BioGRID) [PMID 26496610]; LIPF (IntAct/BioGRID) [PMID 21163940]; MAST1 (IntAct/BioGRID) [PMID 21163940]; MBD1 (BIND) [PMID 14633992]; MECP2 (BIND) [PMID 14633992]; MED6 (BIND) [PMID 15808511]; METTL2A (HPRD) [PMID 11738826]; METTL2B (HPRD) [PMID 11738826]; MGARP (IntAct) [PMID 32814053]; MICAL2 (IntAct) [PMID 32814053]; MNDA (IntAct) [PMID 32814053]; MRFAP1L1 (IntAct) [PMID 32814053]; MRTFA (IntAct) [PMID 32814053].
PSEN2 interacts with NCSTN (BioGRID/HPRD) [PMID 10993067, 12297508, 15474363]; NEBL (IntAct) [PMID 32814053]; NOS3 (BioGRID) [PMID 21163940]; NOTCH1 (HPRD) [PMID 10497236, 11090127, 11518718, 20361945]; NOTCH2 (HPRD) [PMID 11090127, 11518718, 11544033, 20361945]; NOTCH3 (HPRD) [PMID 11090127, 11518718, 20361945]; NOTCH4 (HPRD) [PMID 11518718]; NPLOC4 (IntAct/BioGRID) [PMID 28514442]; OGA (BioGRID) [PMID 21163940]; PARP1 (BIND) [PMID 15808511]; PDCD4 (IntAct/BioGRID) [PMID 21163940]; PDZK1IP1 (IntAct) [PMID 32814053]; PIK3R1 (IntAct) [PMID 32814053]; POLR2A (BIND) [PMID 15899964]; PPP5C (IntAct/BioGRID) [PMID 26496610]; PSEN1 (IntAct/BioGRID) [PMID 12471034, 15474363, 21163940]; PSENEN (BioGRID/HPRD) [PMID 12198112, 15474363, 22074918]; RAB11A (IntAct/HPRD) [PMID 10369872]; RB1 (BIND) [PMID 15949438]; RBL2 (BIND) [PMID 15525513, 15861133]; RHEB (IntAct/BioGRID) [PMID 21163940]; RHOBTB1 (BIND) [PMID 15949438]; RNF115 (IntAct/BioGRID) [PMID 28514442]; RNF2 (IntAct) [PMID 32814053]; RNF32 (IntAct/BioGRID) [PMID 21163940].
PSEN2 interacts with RYBP (IntAct) [PMID 32814053]; SGSM1 (IntAct) [PMID 32814053]; SKIC8 (IntAct) [PMID 32814053]; SLC6A13 (IntAct) [PMID 32814053]; SMARCA4 (BIND) [PMID 15780937]; SOX14 (IntAct) [PMID 32814053]; SP6 (IntAct) [PMID 32814053]; SPC24 (BioGRID) [PMID 21163940]; SRI (IntAct/BioGRID/HPRD) [PMID 10748169]; TAF1 (BIND) [PMID 15899964, 15988478]; THRA (BIND) [PMID 15808511]; TRAF6 (BioGRID) [PMID 18996842, 23707529]; TSPAN5 (BioGRID) [PMID 26186194]; UBAC1 (IntAct) [PMID 32814053]; UBQLN1 (IntAct/BioGRID/HPRD) [PMID 11076969, 16813565, 17614368]; ZBTB33 (BIND) [PMID 15543138]; ZMAT2 (IntAct) [PMID 32814053]; ZNF366 (IntAct) [PMID 32814053]; ZSCAN1 (IntAct) [PMID 32814053]; ZXDC (IntAct) [PMID 32814053].
PSEN2 is in a complex with APH1A (CORUM) [PMID 12297508, 15286082]; APH1B (CORUM) [PMID 15286082]; APP (CORUM) [PMID 9223340]; NCSTN (CORUM) [PMID 12297508, 15286082]; PSENEN (CORUM) [PMID 15286082].